intermembrane phospholipid transfer
Macaca mulatta, Gene Ontology annotations

The transport of phospholipids between membranes in which a phospholipid molecule is transported through an aqueous phase from the outer leaflet of a donor membrane to the outer leaflet of an acceptor membrane.

Identifier: GO:0120010
Parent terms: is a phospholipid transport; is a intermembrane lipid transfer
Aspect: biological process
Evidence codes: IBA biological aspect of ancestor; IEA electronic annotation

Genes annotated directly (1):
- TRIAP1 (TP53 regulated inhibitor of apoptosis 1): involved in, IBA

Genes annotated directly: involved in, IEA (5):
- OSBPL5 (oxysterol binding protein like 5)
- OSBPL8 (oxysterol binding protein like 8)
- PRELID3B (PRELI domain containing 3B)
- STARD7 (StAR related lipid transfer domain containing 7)
- VAT1 (vesicle amine transport 1)
